Organism: Homo sapiens
Source: ChEA3 tissue library, innate immunity
Content: genes co-expressed with the factor in samples of this tissue

Co-expressed genes (300):
SCAI, CPT1C, RBMS3, PAAF1, RPGRIP1L, GJC1, DISP2, SLC29A4, IFT22, PCDHA4, C3orf70, IFT81, TNRC6B, AS3MT, VAMP2, SLC7A14, LSAMP, GPR173, KLHL7, RPAIN, NCAM1, NEGR1, DPPA4, INTU, FAM227A,
PSIP1, CDH8, GPRASP3, ZC3H6, DAAM1, SAMD5, ARHGEF12, FTO, SYT5, LRRC49, DNAJC18, CELF4, AP3B2, HECW1, SLC4A8, RNF157, GABRB3, ZNF395, LLNLF-187D8.1, GARNL3, CNTNAP3B, RUFY2, ALDH7A1, CRB1, MSI1,
XKR4, PLEKHG4B, CCDC90B, ZNF445, MAGI2, SREK1, ZNF605, GOLM2, ZFP14, GABRG3, KIF3B, INSYN1, SLITRK5, MBD5, SVOP, C17orf75, PROX1, GPC2, ZNF568, CSMD2, PLEKHA6, YPEL1, ZNF667, RNF150, FAM161A,
AFF3, SETBP1, RFTN2, SHANK2, ARHGEF4, IFT38, GPR137C, DYNC2LI1, DNMT3A, DYNC2I1, TMEM67, GABRA2, CNKSR2, FRRS1L, NFIB, EFHC1, ATRX, LIPG, CEP97, RAPGEF4, B3GALT1, RGMA, LUC7L3, PLCE1, ADCY2,
HACE1, TLCD2, TCEANC2, CHGB, RYR3, NCALD, TTLL7, HUNK, CSMD1, TACC2, ZNF529, CACNG8, MATN2, PLCXD3, ATCAY, MATCAP2, RILPL1, TRMT9B, GNG4, DMD, CSNK1E, NTRK3, ACTR3B, RNFT2, CDH6,
TLCD5, NUDCD2, PTBP2, DNAL1, RGS17, STK33, TMEM231, MYT1L, TMEM8B, ZNF74, CEP89, PLEKHH2, ZNF532, FER, AKAP9, SRGAP3, RALGPS1, SYT16, MAST1, OGA, FSD1, ARL10, RIMS1, CACNA1A, ST8SIA1,
DRAXIN, SKIDA1, ZNF292, ARMCX4, IFT172, ZNF677, SCN3B, KAT6A, SCD5, CC2D2A, KIAA1549, MACROD2, TBC1D24, WNK3, SOX4, ZNF471, VLDLR, ZFP30, ZNF558, SFT2D3, RCN2, WDR17, MAPK8IP2, SENP2, DENND5B,
ARK2C, SYTL2, ASAP3, SEC61A2, ZNF385D, KCTD1, RUNDC3A, C12orf76, SRCIN1, CASC3, SOX6, TAFA2, FAXC, ST6GAL2, RP11-382A20.3, PCDH15, USP49, GABBR2, CAV2, NOVA1, PLEKHH3, PAIP2B, E2F5, NALF1, PCYT1B,
TTC28, MCF2L, LRRC27, EFNA5, BCLAF3, ALDH6A1, PCNX4, FGF12, MAP3K9, CCDC180, MORN4, BMPR1A, KLF12, LARP6, ABI2, RUNDC3B, CACNA1B, CHRNA7, ACVR2B, CDK5R1, HLTF, RP11-722G7.1, ARHGEF10, DZIP3, SULT1C4,
PTK7, SPAG16, TP53BP1, RAB3B, CFAP263, KIF3A, BMP7, ZNF606, RSF1, P3H4, FAM117B, DBN1, ERBB2, CADPS, PYGO1, NEK1, MATR3, SCHIP1, CLASP1, PRKAA2, TSPYL3, GNAZ, TLCD3B, NFASC, KLHL35,
ARHGEF9, MIR1915HG, LMX1B, HNRNPDL, TSPAN6, SLC12A2, KLHL23, CDH4, FAM171B, GPM6A, PAWR, ZNF711, ARGLU1, TNRC6C, CSTPP1, UBXN2A, CASTOR3P, NEDD4L, PTGR2, ENOX1, TCTN2, ZSCAN30, SYT14, ZBTB18, CA14,
GHR, PNN, HSPA4L, ZFHX4, CXCL14, PNISR, TSPYL4, FUT9, MIGA1, SV2A, LDLRAD4, LSM14A, RAB40B, UPF3A, NAPB, DDHD2, NKAPD1, LUZP2, ODF2L, DOCK7, MAP9, KIAA1958, TNKS, NOVA2, SNAP91

Transcription factor: GTF2IRD2B (GTF2I repeat domain containing 2B)
